Organism: Caenorhabditis elegans
Source: Gene Ontology annotations
Aspect: cellular component
Evidence codes: IBA biological aspect of ancestor

Genes annotated directly: part of, IBA (7):
lsm-7, snr-3, snr-7, prp-31, lsm-4, snr-1, F40F8.11

Further genes annotated to more specific terms (18):
- snu-13 (Small nuclear ribonucleoprotein associated homolog 13)
- prp-6 (Pre-mRNA-processing factor 6)
- snr-4 (putative small nuclear ribonucleoprotein Sm D2)
- prp-3 (U4/U6 small nuclear ribonucleoprotein Prp3)
- snu-23 (Putative zinc finger matrin-type protein snu-23)
- eftu-2 (Tr-type G domain-containing protein)
- snr-2 (putative small nuclear ribonucleoprotein-associated protein B)
- lsm-8 (U6 snRNA-associated Sm-like protein LSm8)
- lsm-6 (U6 snRNA-associated Sm-like protein LSm6)
- lsm-5 (U6 snRNA-associated Sm-like protein LSm5)
- B0205.15 (ncRNA)
- prp-4 (Pre-mRNA processing factor 4 (PRP4)-like domain-containing protein)
- dib-1 (Thioredoxin-like protein)
- snu-66 (SNU66/SART1 family protein)
- lsm-3 (U6 snRNA-associated Sm-like protein LSm3)
- gut-2 (U6 snRNA-associated Sm-like protein LSm2)
- snr-6 (putative small nuclear ribonucleoprotein E)
- prp-18 (Pre-mRNA-splicing factor 18)

GO term: spliceosomal tri-snRNP complex
A spliceosomal snRNP complex that is formed by the association of the U4/U6 (or U4atac/U6atac) snRNP with the U5 snRNP.
Identifier: GO:0097526
Parent terms: is a spliceosomal snRNP complex
Child terms with annotated genes: U4/U6 x U5 tri-snRNP complex (20)
